Organism: Schizosaccharomyces pombe
Source: PomBase single-locus phenotype annotations

Genes whose perturbation gives this phenotype (1):
- lsk1 (P-TEFb-associated cyclin-dependent protein kinase Lsk1): lsk1delta (deletion, microscopy) PMID:21931816

Phenotype: binucleate vegetative cell with fragmented septum
A physical cellular phenotype observed in the vegetative growth phase of the life cycle in which a cell contains two nuclei and pieces of a septum that does not completely bisect the cell.
Identifier: FYPO:0004047
Synonyms: binucleate cells with fragmented septum during vegetative growth
Parent terms: is a binucleate vegetative cell; is a fragmented septum
